# phosphoribosylanthranilate isomerase activity

Organism: Nakaseomyces glabratus CBS 138
Source: Gene Ontology annotations
Aspect: molecular function
Evidence codes: IEA electronic annotation

Catalysis of the reaction: N-(5-phospho-beta-D-ribosyl)anthranilate = 1-(2-carboxyphenylamino)-1-deoxy-D-ribulose 5-phosphate.

Genes annotated directly (2):
- CAGL0F00253g: enables, IEA
- TRP1 (phosphoribosylanthranilate isomerase TRP1): enables, IEA

Identifier: GO:0004640
Parent terms: is a intramolecular oxidoreductase activity, interconverting aldoses and ketoses
